Compound: Kinome_458
Species: Homo sapiens
Database: DSigDB
Evidence: kinase inhibitor profiling, Roche panel

Targets (8):
- FLT1 (fms related receptor tyrosine kinase 1): Ki 0.251189 nM
- HIPK4 (homeodomain interacting protein kinase 4): Ki 3.98107 nM
- KDR (kinase insert domain receptor): Ki 3.16228 nM
- MAP4K5 (mitogen-activated protein kinase kinase kinase kinase 5): Ki 2.51189 nM
- NLK (nemo like kinase): Ki 5.01187 nM
- PLK4 (polo like kinase 4): Ki 12.5893 nM
- RET (ret proto-oncogene): Ki 2.51189 nM
- RPS6KB1 (ribosomal protein S6 kinase B1): Ki 12.5893 nM
